Nannospalax ehrenbergi: curated Gene Ontology annotations
Source: UniProt-GOA
Evidence codes: ISS sequence or structural similarity

cytoplasm (cellular component, GO:0005737)
- CRYAA (Alpha-crystallin A chain): located in, ISS

nucleus (cellular component, GO:0005634)
- CRYAA: located in, ISS

plasma membrane (cellular component, GO:0005886)
- HTR1B (5-hydroxytryptamine receptor 1B): located in, ISS

sarcoplasm (cellular component, GO:0016528)
- MB (Myoglobin): located in, ISS

G protein-coupled serotonin receptor activity (molecular function, GO:0004993)
- HTR1B: enables, ISS

nitrite reductase activity (molecular function, GO:0098809)
- MB: enables, ISS

oxygen carrier activity (molecular function, GO:0005344)
- MB: enables, ISS

peroxidase activity (molecular function, GO:0004601)
- MB: enables, ISS

absorption of visible light (biological process, GO:0016038)
- Q9ERF2 (Rhodopsin): involved in, ISS

adenylate cyclase-inhibiting serotonin receptor signaling pathway (biological process, GO:0007198)
- HTR1B: involved in, ISS

cellular response to alkaloid (biological process, GO:0071312)
- HTR1B: involved in, ISS

cellular response to xenobiotic stimulus (biological process, GO:0071466)
- HTR1B: involved in, ISS

negative regulation of serotonin secretion (biological process, GO:0014063)
- HTR1B: involved in, ISS

removal of superoxide radicals (biological process, GO:0019430)
- MB: involved in, ISS
